# alditol:nadp+ 1-oxidoreductase activity

Organism: Homo sapiens
Source: Harmonizome dataset GO Molecular Function Annotations 2015
Set type: molecular function

Catalysis of the reaction: an alditol + NADP+ = an aldose + NADPH + H+. (Gene Ontology, GO_0004032)

Genes (7):
AKR7A2, ADH4, AKR1C1, AKR1B1, AKR1C3, AKR1C2, AKR1A1

Link: http://amigo.geneontology.org/amigo/term/GO:0004032
